protein2
Homo sapiens, Harmonizome dataset GeneRIF Biological Term Annotations

Set type: biological term
Association: gene-biological term associations from literature-supported statements describing functions of genes
Measurement: association by literature curation

Genes (66):
- FZD1 (frizzled class receptor 1)
- TFAP2A (transcription factor AP-2 alpha)
- BMPR2 (bone morphogenetic protein receptor type 2)
- UCP2 (uncoupling protein 2)
- BMP2 (bone morphogenetic protein 2)
- SREBF2 (sterol regulatory element binding transcription factor 2)
- EGR1 (early growth response 1)
- RIPK2 (receptor interacting serine/threonine kinase 2)
- CXCL6 (C-X-C motif chemokine ligand 6)
- IGFBP2 (insulin like growth factor binding protein 2)
- MMP2 (matrix metallopeptidase 2)
- TNF (tumor necrosis factor)
- DPYSL2 (dihydropyrimidinase like 2)
- LAMP2 (lysosome associated membrane protein 2)
- PRKDC (protein kinase, DNA-activated, catalytic subunit)
- CCN2 (cellular communication network factor 2)
- INSIG1 (insulin induced gene 1)
- HMGCR (3-hydroxy-3-methylglutaryl-CoA reductase)
- CLU (clusterin)
- HABP2 (hyaluronan binding protein 2)
- APLP2 (amyloid beta precursor like protein 2)
- GSTP1 (glutathione S-transferase pi 1)
- TNFAIP3 (TNF alpha induced protein 3)
- WNT4 (Wnt family member 4)
- PCSK9 (proprotein convertase subtilisin/kexin type 9)
- LNPEP (leucyl and cystinyl aminopeptidase)
- FGF2 (fibroblast growth factor 2)
- BIRC3 (baculoviral IAP repeat containing 3)
- CYP11A1 (cytochrome P450 family 11 subfamily A member 1)
- SCP2 (sterol carrier protein 2)
- LRP2 (LDL receptor related protein 2)
- FAS (Fas cell surface death receptor)
- PACS2 (phosphofurin acidic cluster sorting protein 2)
- SPPL2B (signal peptide peptidase like 2B)
- TXNIP (thioredoxin interacting protein)
- NPC1 (NPC intracellular cholesterol transporter 1)
- MICAL1 (microtubule associated monooxygenase, calponin and LIM domain containing 1)
- MAPK3 (mitogen-activated protein kinase 3)
- WBP2 (WW domain binding protein 2)
- CALCRL (calcitonin receptor like receptor)
- MCM2 (minichromosome maintenance complex component 2)
- MIR101-1 (microRNA 101-1)
- RUNX2 (RUNX family transcription factor 2)
- MTMR2 (myotubularin related protein 2)
- ITM2B (integral membrane protein 2B)
- SCARF1 (scavenger receptor class F member 1)
- AHR (aryl hydrocarbon receptor)
- IGF1 (insulin like growth factor 1)
- PCBP2 (poly(rC) binding protein 2)
- TLR4 (toll like receptor 4)
- MSTN (myostatin)
- FETUB (fetuin B)
- SLC6A1 (solute carrier family 6 member 1)
- MAPK1 (mitogen-activated protein kinase 1)
- SPP1 (secreted phosphoprotein 1)
- ADM (adrenomedullin)
- KPNA2 (karyopherin subunit alpha 2)
- CLIC4 (CLIC family member 4)
- PNLIPRP2 (pancreatic lipase related protein 2 (gene/pseudogene))
- TXN (thioredoxin)
- LTBP2 (latent transforming growth factor beta binding protein 2)
- ACVR1B (activin A receptor type 1B)
- MGP (matrix Gla protein)
- S100A4 (S100 calcium binding protein A4)
- IBSP (integrin binding sialoprotein)
- IL16 (interleukin 16)
